Relations of Homo sapiens PNISR in curated interaction databases, through Pathway Commons

PNISR interacts with ACTC1 (BioGRID) [PMID 30890647]; AKR7L (BioGRID) [PMID 33961781]; APC (IntAct/BioGRID) [PMID 20936779]; ATG16L1 (BioGRID) [PMID 30196744]; BAG3 (IntAct/BioGRID) [PMID 26496610]; CAMKV (IntAct/BioGRID) [PMID 28514442, 32707033, 33961781]; CD2BP2 (BioGRID) [PMID 28561026]; CDC42 (IntAct/BioGRID) [PMID 26496610]; CDC5L (BioGRID) [PMID 29395067]; CDK11B (BioGRID) [PMID 35831314]; CDK7 (IntAct/BioGRID) [PMID 29568061]; CDK8 (IntAct/BioGRID) [PMID 29568061]; CFTR (IntAct) [PMID 26618866]; DCAF15 (BioGRID) [PMID 31452512]; DDX23 (BioGRID) [PMID 34079125]; DHX40 (BioGRID) [PMID 34079125]; DHX8 (BioGRID) [PMID 34079125]; DPF2 (BioGRID) [PMID 28533407]; DYRK1A (IntAct) [PMID 35914814]; EDEM1 (IntAct/BioGRID) [PMID 26496610]; ESR1 (IntAct/BioGRID) [PMID 31527615]; ESR2 (BioGRID) [PMID 29509190]; EWSR1 (BioGRID) [PMID 24999758]; FMR1 (IntAct) [PMID 31413325]; H4C1 (BioGRID) [PMID 30804502].
PNISR interacts with H4C11 (BioGRID) [PMID 30804502]; H4C12 (BioGRID) [PMID 30804502]; H4C13 (BioGRID) [PMID 30804502]; H4C14 (BioGRID) [PMID 30804502]; H4C15 (BioGRID) [PMID 30804502]; H4C16 (BioGRID) [PMID 30804502]; H4C2 (BioGRID) [PMID 30804502]; H4C3 (BioGRID) [PMID 30804502]; H4C4 (BioGRID) [PMID 30804502]; H4C5 (BioGRID) [PMID 30804502]; H4C6 (BioGRID) [PMID 30804502]; H4C8 (BioGRID) [PMID 30804502]; H4C9 (BioGRID) [PMID 30804502]; HSPB1 (IntAct/BioGRID) [PMID 25277244]; MOV10 (BioGRID) [PMID 22658674]; NXF1 (BioGRID) [PMID 22658674]; PCNT (IntAct) [PMID 35914814]; PIH1D1 (IntAct) [PMID 24656813]; PIP4K2A (IntAct/BioGRID) [PMID 28514442, 33961781]; PNN (BIND/BioGRID) [PMID 14578391]; RAD18 (BioGRID) [PMID 31076518]; RBM39 (BioGRID) [PMID 26344197]; RNPS1 (BioGRID) [PMID 35831314]; RPS24 (BioGRID) [PMID 21988832]; SETD1A (BioGRID) [PMID 26344197].
PNISR interacts with SNRNP40 (BioGRID) [PMID 37689310]; SRPK2 (BioGRID) [PMID 26167880]; SRSF11 (BioGRID) [PMID 26344197]; TNIP2 (BioGRID) [PMID 27609421]; TP53 (BioGRID) [PMID 32807901]; XPO1 (BioGRID) [PMID 26673895]; ZRANB1 (BioGRID) [PMID 35944360].